Gene list: PMC9196909-Table1.XLSX-UP Low aSyn Neuron Vs ESC-Gene
Species: Homo sapiens
Database: Enrichr library Rummagene signatures
Study: PMC9196909
Set type: gene sets mined from supplementary tables of open-access papers
Resource: https://rummagene.com/

Labelled up (1312):
ABAT, ABCA1, ABI2, ACKR3, ACTA2, ACTL6B, ACVR2A, ACYP2, ADAM23, ADARB2, ADGRB3, ADGRG1, ADGRL3, ADGRV1, AFDN, AFF2, AFF3, AFF4, AGAP1, AGAP2, AHCYL2, AHI1, AK3, AK9, AKAP6,
AKAP9, AKT3, AMER2, AMER3, AMOT, AMPH, AMY1A, AMY1B, AMY1C, AMY2A, AMY2B, ANKRD13B, ANKRD26, ANKRD42, ANKRD44, ANKRD6, ANKS1B, ANTXR1, ANTXR2, AOPEP, APBA1, APBA2, APBB1, APC, APC2,
APLP1, APOLD1, APPBP2, APPL2, ARB2A, ARFGAP3, ARHGAP21, ARHGAP35, ARHGAP5, ARHGEF40, ARHGEF6, ARHGEF7, ARHGEF9, ARID1A, ARID2, ARID4A, ARID4B, ARID5B, ARL15, ARL2BP, ARL3, ARL4C, ARMCX3, ARMCX5-GPRASP2, ARMH4,
ARNT2, ARPP21, ARRDC3, ARX, ASAP2, ASCL1, ASTN1, ASXL1, ASXL3, ATAD2B, ATAT1, ATCAY, ATF6, ATG16L2, ATL1, ATOSA, ATP11B, ATP2B4, ATP6AP1, ATP6V0E2, ATRNL1, ATXN1, AUTS2, B3GNT5, BABAM2,
BACH2, BAHCC1, BAIAP2, BASP1, BAZ1A, BAZ2B, BBIP1, BCL11B, BCL2, BCL7A, BCL9, BCORL1, BEND7, BICC1, BMERB1, BMI1, BMPR1B, BMPR2, BNIP3L, BOC, BRAF, BRCA1, BRD10, BRINP3, BRSK1,
BRSK2, BSDC1, BTBD8, BTBD9, BTG1, C1QTNF3, C2CD4C, C2CD5, CABCOCO1, CACNA1C, CACNB3, CACNG4, CACNG7, CADM1, CADM3, CADM4, CADPS, CAMK1D, CAMK2B, CAMK2D, CAMK2N1, CAMSAP1, CASD1, CASK, CBFA2T3,
CBLN2, CBR4, CBX4, CBX8, CC2D2A, CCDC149, CCDC167, CCDC184, CCDC191, CCDC30, CCDC50, CCDC82, CCDC92, CCNG2, CCNH, CCNI, CCNL2, CCSER1, CCSER2, CD47, CD82, CDC42EP4, CDH10, CDH11, CDH12,
CDH2, CDH4, CDH8, CDH9, CDK17, CDK5R1, CDKL1, CDKN1B, CDKN1C, CELF2, CELF3, CELF4, CELF5, CELSR2, CEP112, CEP170, CEP41, CEP57, CEP68, CEP85L, CEP97, CERS6, CFAP299, CFAP44, CFAP54,
CHD3, CHD9, CHIC2, CHN1, CHN2, CILK1, CIRBP, CKB, CLASP1, CLASP2, CLCN3, CLGN, CLIP1, CLIP4, CLK1, CLSTN2, CLVS2, CNGB1, CNOT6, CNOT6L, CNOT7, CNTFR, CNTN4, CNTN5, CNTN6,
CNTNAP4, CNTNAP5, CNTRL, COL22A1, COL2A1, COLQ, COMMD3-BMI1, COPG2, CORO2B, CPE, CPEB2, CPEB3, CPLANE1, CPSF6, CRABP2, CRACD, CRADD, CRB1, CRB2, CREB5, CREBRF, CRIP2, CRMP1, CRTC3, CRYZL1,
CSMD1, CSMD3, CSNK1E, CSRNP3, CSTPP1, CTIF, CTNNA2, CTNND2, CUEDC1, CXXC4, CYB5D2, CYP46A1, CYTH1, CYTH2, DAAM1, DACH1, DACT3, DAZAP2, DCAF10, DCAF5, DCAF7, DCC, DCLK1, DCLK2, DCTN3,
DCX, DDHD2, DENND1B, DENND2A, DENND4A, DENND5A, DENND5B, DENND6B, DGKI, DHX40, DIP2C, DIXDC1, DLG2, DLG4, DLGAP4, DLK1, DLL1, DLX1, DLX2, DLX6, DMD, DMPK, DMXL2, DNAAF9, DNAH10,
DNAI1, DNER, DOCK11, DOCK7, DOK6, DPF1, DPY19L2, DPY19L2P1, DPY19L2P2, DPYD, DPYSL2, DPYSL4, DPYSL5, DRC8, DSCAM, DTX4, DUSP1, DUSP18, DUSP4, DUSP8, DYNC1I2, DYNC1LI2, DYNC2I1, EBF1, EFNA5,
EFNB1, EFNB2, EFR3B, EGLN1, EGR1, EID1, ELAPOR2, ELAVL3, ELAVL4, ELFN1, ELOVL2, EML1, EML5, ENOX1, EPB41L1, EPB41L5, EPC1, EPHA3, EPHA4, EPHA5, EPHA7, EPHB1, EPHB2, EPHB3, EPM2AIP1,
EPS8, ERBB4, ERBIN, ESR2, ESRRG, EVL, EXOC6, EXOC6B, EYA4, EZH2, F2R, FADS1, FAM110B, FAM117B, FAM135B, FAM13C, FAM171A1, FAM171B, FAM181B, FAM204A, FAM222A, FAM228B, FAM229B, FAM53B, FAM89B,
FANK1, FBLN7, FBXL14, FBXL16, FBXL17, FBXL20, FBXO11, FBXO16, FBXO33, FCHO2, FCHSD2, FER, FEZ1, FGF13, FGF14, FGF9, FGFR3, FHL1, FHOD3, FJX1, FLRT3, FMN2, FNDC3A, FNDC5, FNIP2,
FOCAD, FOXG1, FOXK1, FPGT-TNNI3K, FRMD3, FRMD4B, FRY, FRYL, FSD1L, FSIP2, FSTL5, FTO, FYN, FZD1, FZD2, FZD3, FZD8, GAB2, GAB4, GABARAP, GABRB2, GABRG3, GAD1, GAD2, GALNT16,
GAP43, GAS7, GATAD2B, GBF1, GBX1, GDAP1, GDAP1L1, GDF11, GDPD1, GGT7, GLCCI1, GLIS3, GNAO1, GNAS, GNAZ, GNB1, GNG2, GOLM2, GOPC, GPC2, GPHN, GPM6A, GPR137C, GPR173, GPRASP2,
GPSM1, GREB1L, GRIA1, GRIA2, GRIA3, GRID1, GRIK2, GRIK3, GRIP1, GSK3B, GSX2, GTF2IRD2, GTF2IRD2B, GUCY1A2, H1-10, H2BC5, HBE1, HCFC2, HCN3, HDAC6, HDAC9, HECTD4, HECW2, HERC1, HES5,
HEXD, HFM1, HGSNAT, HHAT, HHIP, HIP1R, HIPK2, HIVEP3, HMGCLL1, HP1BP3, HS6ST2, HUNK, HYCC2, HYDIN, ICA1L, ID4, IDH2, IER5L, IFT81, IFT88, IGDCC3, IGDCC4, IGF2BP2, IKZF4, IL1RAPL1,
IL7, ILDR2, IMPG2, INA, ING3, INIP, INSM1, INTU, INVS, IPO9, IQCH, IRAK1BP1, ISL1, ITFG1, ITGB8, JAKMIP2, JAM2, JAM3, JUN, JUND, KALRN, KANTR, KAT2B, KAT6A, KAT6B,
KAZN, KBTBD2, KCNB1, KCNB2, KCNC1, KCNH7, KCNH8, KCNIP4, KCNK10, KCNK2, KCNN1, KCNN3, KCNQ1, KCNRG, KCTD16, KDM3A, KDM4B, KDM5A, KDM6B, KHDRBS3, KIAA0232, KIAA0408, KIAA1328, KIAA1549, KIAA1549L,
KIAA1958, KIDINS220, KIF1B, KIF21B, KIF26B, KIF3A, KIF5A, KIF5C, KIFAP3, KLC1, KLF12, KLF7, KLHDC10, KLHDC8B, KLHL24, KLHL42, KLHL5, KMT2A, KMT2C, KMT2E, KMT5B, L1CAM, LAG3, LANCL2, LBH,
LCOR, LCORL, LDLRAD4, LEF1, LEMD1, LETM2, LHFPL6, LHX2, LHX6, LHX8, LIMCH1, LINGO2, LIX1, LIX1L, LMBR1L, LMO1, LMO3, LMTK3, LNPEP, LNPK, LONP2, LONRF2, LPGAT1, LPIN1, LRCH2,
LRFN5, LRP12, LRP1B, LRP2, LRRC37A, LRRC37A2, LRRC37A3, LRRC37B, LRRC49, LRRC4B, LRRC4C, LRRC7, LRRIQ1, LRRTM2, LSAMP, LUC7L3, LUZP2, LY6G5C, LYRM2, LYST, MACO1, MACROD2, MACROH2A1, MACROH2A2, MAGED1,
MAGEL2, MAGI3, MAML3, MAMLD1, MAN1A2, MAP1A, MAP1B, MAP2, MAP2K5, MAP3K2, MAP4K4, MAP6, MAPK10, MAPK4, MAPK8, MAPK8IP2, MAPKAPK2, MAPKBP1, MAPRE2, MAPT, MARCHF1, MARCHF5, MARCHF6, MARCHF9, MARCKS,
MARK1, MASP2, MATCAP2, MBD5, MBIP, MBNL2, MBOAT2, MCTP1, MDGA2, MECOM, MECP2, MEF2C, MEGF9, MEIS1, MEIS2, MEIS3, MEIS3P1, MEIS3P2, MEST, METRN, METTL6, MEX3A, MGAM, MGLL, MICU3,
MKRN3, MLLT11, MLLT3, MLLT6, MMP16, MMRN1, MN1, MNS1, MOB3A, MOK, MON2, MORN4, MPDZ, MPPED1, MPPED2, MSI1, MSI2, MTCL2, MTHFR, MTMR3, MTSS1, MTTP, MTUS1, MUC20, MVB12B,
MXRA7, MYCBP2, MYO16, MYO5A, MYT1L, N4BP2L2, NAALAD2, NAALADL2, NAB2, NACAD, NALCN, NAV3, NBEA, NCAM1, NCAM2, NCAN, NCKAP5, NCOA1, NCOA5, NCOA6, NDFIP1, NDRG4, NDST3, NDST4, NDUFAF6,
NEDD4L, NEFL, NEGR1, NEK7, NELL1, NELL2, NEO1, NES, NETO2, NEURL1, NEXMIF, NF1, NFASC, NFIA, NHLRC3, NIN, NIPBL, NKAIN2, NKAIN3, NKAIN4, NLGN1, NLRP1, NME7, NNAT, NOG,
NOL4, NOL4L, NOVA1, NOVA2, NPAS3, NPTXR, NR2E1, NR2F1, NR2F2, NR4A2, NRCAM, NREP, NRG1, NRG3, NRIP1, NRP1, NRSN1, NRXN2, NRXN3, NSD2, NSD3, NSG2, NTN1, NTN4, NTRK2,
NUAK1, NUBPL, NUDT3, NXPH1, NYAP2, ODF2L, OGA, OLFM3, OLIG1, OLIG2, OMG, ONECUT2, ONECUT3, ORAI2, ORC4, OSGEP, PABIR3, PACRG, PAFAH1B1, PAG1, PAK3, PAK5, PALLD, PALM, PALS1,
PAM, PAPPA, PARP16, PAX6, PAXBP1, PBRM1, PBX3, PCBP4, PCDH15, PCDH17, PCDH19, PCDH9, PCDHA9, PCDHGA12, PCM1, PCMTD1, PCNX4, PCSK2, PDC, PDCD4, PDE10A, PDE3B, PDE4B, PDE4D, PDLIM5,
PEG10, PELI2, PHACTR1, PHACTR3, PHC2, PHF10, PHF2, PHF20L1, PHF21A, PHYHIPL, PI4KA, PIANP, PIAS1, PIBF1, PICALM, PIGM, PIK3C2B, PIK3R1, PIK3R3, PJA2, PKIA, PKIG, PKN2, PKNOX2, PLAGL1,
PLCB1, PLCL1, PLEKHA6, PLEKHG1, PLEKHM3, PLEKHO1, PLIN5, PLPPR1, PLXNA2, PLXNA4, PLXNC1, PNISR, PNMA1, PNMA2, PNRC1, POGZ, PON2, POU2F2, POU3F2, POU3F3, POU6F2, PPFIA2, PPIP5K2, PPM1D, PPM1E,
PPM1L, PPP2R3A, PPP2R3C, PPP3CB, PPP4R1, PRDM16, PRDM2, PRKACA, PRKACB, PRKD1, PRKN, PRMT2, PROX1, PRRC2B, PRTG, PSD3, PSEN1, PSMA1, PTBP2, PTCH1, PTCHD4, PTGR3, PTMS, PTOV1, PTPRD,
PTPRN2, PTPRO, PTPRS, PTX3, PURG, PYGO1, PYROXD1, PZP, QKI, RAB11FIP3, RAB14, RAB28, RAB30, RAB3C, RAB8B, RAB9B, RABL2A, RABL2B, RAD9A, RAF1, RAI1, RAI2, RALGDS, RALYL, RAPH1,
RASAL2, RB1, RBL1, RBM41, RBM5, RBM6, RBP1, RECK, REEP1, REV3L, RFX2, RFX3, RFX4, RGL1, RGMA, RGS12, RHOBTB2, RHOBTB3, RILPL1, RIMBP2, RIMS1, RIN2, RING1, RIPOR1, RIT1,
RNF130, RNF144A, RNF146, RNF150, RNF157, RNF19A, RNF24, RNPC3, ROBO1, RORB, RPS6KA5, RSBN1, RSPH14, RSPRY1, RTL5, RTL6, RTN1, RUFY2, RUFY3, RUNDC3B, RUNX1T1, S1PR1, SAMD5, SAMTOR, SANBR,
SARM1, SASH1, SBK1, SCAPER, SCMH1, SCML4, SCN2A, SCN3A, SCN3B, SCUBE1, SCUBE3, SCYL2, SDC3, SDCCAG8, SDK1, SDK2, SEC31B, SELENOP, SEMA5A, SEMA5B, SEMA6D, SENP7, SEPTIN3, SEPTIN6, SERINC1,
SERINC2, SESN3, SESTD1, SETBP1, SEZ6L, SGCE, SGCZ, SGIP1, SGSM2, SHC2, SHD, SHH, SHOC1, SHROOM3, SHTN1, SIPA1L2, SIRT2, SIRT4, SIX3, SKA2, SKIDA1, SLC16A2, SLC1A2, SLC25A12, SLC29A4,
SLC30A4, SLC35D1, SLC35F1, SLC44A5, SLC4A4, SLC4A8, SLC6A16, SLC8A1, SLCO5A1, SLIT2, SLITRK1, SLITRK2, SLITRK5, SMARCC2, SMARCD3, SMDT1, SMIM14, SMPD3, SMURF2, SNAP25, SNAP91, SNCAIP, SNRPN, SNTG1, SNURF,
SOBP, SOS2, SOX1, SOX11, SOX2, SOX4, SOX5, SOX6, SOX9, SP2, SP8, SPAG16, SPAG9, SPATA17, SPATA7, SPEF2, SPESP1, SPON1, SPPL3, SRCIN1, SREBF2, SRGAP1, SRGAP3, SRRM3, SRRM4,
SSBP2, SSBP3, SSH2, ST18, ST6GALNAC5, ST7, ST8SIA1, ST8SIA2, ST8SIA4, STAG3, STK39, STMN1, STMN2, STMN4, STON1, STON1-GTF2A1L, STX12, STX8, SUN2, SVOP, SYBU, SYNE1, SYNE2, SYNJ1, SYNRG,
SYP, SYT11, SYT4, TAFA2, TAGLN3, TANC2, TAOK3, TBC1D19, TBC1D9, TBCK, TCAF1, TCEAL1, TCF4, TCHP, TCTN1, TECPR1, TENM2, TENM4, TERF2IP, TET2, TET3, TEX9, TFDP2, TGFBR1, THBS3,
THSD4, THSD7A, TIAM1, TIMP2, TLE3, TLE4, TLE5, TMEM131L, TMEM170B, TMEM178B, TMEM186, TMEM196, TMEM200C, TMEM232, TMEM255A, TMEM35A, TMEM38B, TMEM59, TMEM91, TMOD2, TMSB15A, TMTC2, TNKS, TNNI3K, TNRC18,
TNRC6B, TNRC6C, TNXA, TNXB, TOGARAM1, TOM1L2, TOX2, TOX3, TP53BP1, TP53I11, TP53INP1, TPTEP2-CSNK1E, TRAPPC2, TRHDE, TRIM13, TRIM2, TRIM36, TRIM8, TRIM9, TRIO, TRPS1, TSHZ1, TSHZ2, TSPAN11, TSPAN18,
TSPAN5, TSPAN7, TSPYL4, TTC28, TTC3, TTC7B, TTLL7, TTYH1, TUBA1A, TUBB2B, TUBB3, TUBE1, TUBGCP4, TULP4, TUT4, TXNIP, UBE2J1, UBR3, UBXN2A, ULK2, UNC13C, UNC79, UNC80, USP11, USP3,
USP30, USP4, USP40, USP47, USP49, VASH1, VAX1, VEPH1, VEZF1, VEZT, VIM, VPS45, WASF1, WASF3, WASHC3, WBP4, WDR13, WDR17, WDR19, WDR25, WDR47, WDR48, WDR73, WDR82, WDR86,
WIZ, WLS, WNK3, WNT2B, WNT5A, WNT5B, WNT7A, WSB1, WWOX, XKR4, XPA, XPR1, XRRA1, XYLT1, YAF2, YIPF4, YPEL1, ZBTB10, ZBTB16, ZBTB18, ZBTB20, ZBTB33, ZBTB46, ZBTB7C, ZC2HC1A,
ZC3H12C, ZC3H6, ZC4H2, ZCCHC12, ZCCHC18, ZDBF2, ZDHHC15, ZEB1, ZEB2, ZFAND3, ZFHX3, ZFHX4, ZFP30, ZFP90, ZFPM2, ZFTA, ZHX3, ZIC1, ZKSCAN1, ZMAT1, ZMIZ1, ZMYM5, ZNF112, ZNF117, ZNF148,
ZNF24, ZNF25, ZNF292, ZNF362, ZNF407, ZNF428, ZNF462, ZNF467, ZNF490, ZNF516, ZNF518B, ZNF521, ZNF536, ZNF583, ZNF595, ZNF606, ZNF618, ZNF704, ZNF708, ZNF716, ZNF718, ZNF726, ZNF728, ZNF732, ZNF780A,
ZNF780B, ZNF804A, ZNF821, ZNF880, ZNF90, ZSCAN5A, ZSCAN5B, ZSCAN5C, ZSCAN5DP, ZSWIM5, ZSWIM6, ZSWIM8
